PMC2747034__F1
Homo sapiens, Harmonizome dataset PFOCR Pathway Figure Associations 2024

MTDH/AEG-1 promotes tumor progression through the integration of multiple signaling pathways (Pathway Figure Optical Character Recognition, )

Study: PMC2747034
Link: https://pfocr.wikipathways.org/figures/PMC2747034__F1.html
Set type: pathway
Association: protein-pathway associations extracted from figures in published literature
Measurement: association by literature curation

Genes (11):
MTDH HMOX1 MYC LEF1 DPYD GSK3B BNIP3 CTNNB1 AKR1C2 ABCC11 ALDH3A1
